# TFAP2B (transcription factor AP-2 beta)

Organism: Homo sapiens
Source: ChEA3 tissue library, circulatory
Content: genes co-expressed with the factor in samples of this tissue

Co-expressed genes (300):
CA9, MAB21L2, KRT8P4, SUCNR1, ACAN, RBMY2QP, RBMY1D, RP1-20N18.4, VCY, VCY1B, EPGN, IGHVII-44-2, SPATA31A1, RP11-578F21.13, NKX1-1, RBMY1J, MAGEC2, AP000350.7, RP11-102D18.1, TSPAN7, TSPY8, XAGE1A, P2RX6, GKN3P, CSPG4,
NTS, RP11-357J22.1, CYP24A1, RPL7P30, WI2-2118C23.2, ARMC9, IGHV3-38, DAZ1, RBMY2EP, MAGEA3, CEACAMP4, RIMS4, CST4, RPL35AP18, PCDH7, RP11-1281K21.2, RP11-434D2.11, FSCN2, GALNT5, CNTN3, MAGEA11, STAC, CHST3, OR7E12P, MAGEA1,
DIO2, RP11-533K9.3, IGSF8, RBMY1A1, RP11-241F15.9, PKD1, EHD3, GNG10P1, RP11-124D2.1, RP11-72K17.1, SDR42E1P4, MAGEC1, ARHGEF10L, ARSH, PCDHA12, IFNA1, SKOR2, PAGE1, AP000435.3, RP11-857B24.3, CCDC9B, HTR7, TGIF2LX, LYPD8, HHIPL1,
VENTXP3, DOCK5, GPR15, ITGB8, LRP1, IGKV3OR2-268, CPA4, AF011889.5, ADAMTS17, FAM20C, AC004945.1, ITPR1, BLID, SEMA5A, KANK4, LRFN5, FZD8, FETUB, KCNMA1, PRYP3, RP11-460E7.9, ABCA2, RDH10, PCDHGB4, FAM180A,
SLC2A1, FLG, TFF1, RP11-173D3.3, SPATA31F1, FAM204CP, PLPP7, COL4A5, SBF1, NPC1, KCNQ5, VSIG8, RP11-807H22.5, BFSP2, RP11-613H2.3, ANO3, IFNWP19, MRC2, RP11-690C23.4, RAB27B, RAD23BP2, PLA2G15, SLC16A9, C3orf18, UNC13A,
FRAS1, SHC3, CHCHD4P5, MTCYBP28, REXO1L3P, RP11-134N8.2, RP11-93K22.7, PLEC, AJM1, LOC102723475, APCDD1L, ADAM21, REEP2, YBX1P7, CKS1BP5, SIGLEC6, KRT6A, DUX4L21, RP11-822E23.6, SLC9A7, AC023908.1, FKBP10, RP11-107C16.2, PFN1P3, OR8D2,
TPCN1, CSMD2, AMIGO1, FMR1NB, XAGE1B, DIP2C, SMR3B, RP11-510M2.8, RP11-506K19.2, SNX18P1Y, PEX5L, RP11-465I4.3, ATP10D, PRDM6, MARCHF10, CTD-2007H13.1, CDH6, PIGV, TAS1R1, TK2, RP4-640E24.1, RSPO2, SNX18P2, POU3F3, C2orf72,
LLNLR-285B5.1, RP11-49I11.2, MAGEA2B, PLXNA3, MOCOS, DKK1, MAGEB6, CHPF, CCDC179, STOML1, CACNA1H, KRT8P26, IGF2R, WSB2, SFRP1, CTRB2, GDF5, RP11-125A15.3, RLN3, SLC34A3, NCDN, FGFRL1, EMC1, RGS17, TNFRSF11B,
DVL1, CYB5R1, RP11-138A23.1, HS3ST4, PLXNA1, CDH10, SEZ6L2, NIBAN2, NPR2, PCDHGA4, KRTAP13-2, CTD-2139B15.1, ZBTB47, RP11-690D19.4, GAPDHP55, GPAT2, MAP1A, SEMA3A, URGCP, FER1L4, KLHL21, RP5-1147A1.2, LCE1E, RP11-368J21.4, FBN1,
POU3F2, OR13E1P, IGFBP5, RP11-529A4.4, NOTCH3, ZNF749, BEND3P3, PYGB, DAZ4, NIPAL3, ACP7, ABCD1, BRD7P6, RP11-745H7.1, OR4F21, SIL1, ENTREP2, LAMB2, RP11-299H22.3, RP11-927P21.6, EXT2, AC009238.8, TMEM231, BRSK1, MAN1B1,
RP11-780M14.1, AC009237.16, TLN2, OR7E43P, RSL24D1P5, ITGB5, TEX2, HLCS, KIF7, URB1, DNAAF8, ADH5P3, GAS6, ASPHD1, RGS4, RP11-395C17.1, PCOLCE2, SH2D5, SCFD2, CSAG1, AC007192.4, PCDHGA7, RP11-69H7.2, DLEC1P1, PTPRS,
RP11-49I11.3, HK1, SCARF2, HSPA8P13, NOL6, EMILIN1, IFNE, TLN1, SACK1G, LCE2C, PKD1P6, ELOA3P, LACRT, KRT5, SPEG, RP11-613M10.8, PELO, MICAL2, SLC20A2, HR, OGDH, STIMATE, HIF1AN, LUZP4, COXFA4L2
